Set: subcellular
Species: Homo sapiens
Database: Harmonizome dataset Phosphosite Textmining Biological Term Annotations
Set type: biological term
Association: protein-biological term associations by occurrence of biological term in abstracts of publications describing phosphosite on protein
Measurement: association by text-mining

Genes (331):
ACACA, ADAM17, AHR, AKT1, ALOX5, ANKRD28, ANXA7, APC, APP, AQP2, AR, ARFIP2, ARHGAP5, ATF2, ATF7, ATM, ATXN1, ATXN3, BACE1, BACH2, BAD, BCL10, BCL2, BCL2L1, BIRC5,
BNC1, CAMK2A, CAMK2B, CASK, CAV1, CAV2, CCND1, CCND3, CD19, CDC20, CDC25C, CDC6, CDK1, CDK2, CDK5R1, CDK5R2, CDK9, CDKL5, CDKN1A, CDKN1B, CEBPB, CENPU, CERK, CFL1, CHEK1,
CHEK2, CKAP2, CLDN5, COIL, COMT, COP1, CREB1, CREM, CRYAB, CTNNB1, CTNND2, CTTN, DAPK3, DAPP1, DBNL, DCP1A, DEF6, DGKD, DGKK, DNER, DNM1, DNM1L, DOK1, DUSP12, DUSP8,
EIF2S1, EIF4E, EIF4EBP1, EIF6, ELAVL1, EP300, ERCC6, ERF, ESR1, EXO1, FADD, FASN, FEN1, FLI1, FMR1, FOS, FOSB, FOXG1, FOXO1, FOXO3, FPR2, FSCN1, FYN, GAP43, GEM,
GIT1, GJA1, GOLGA2, GPHN, GPSM3, GRIA1, GRIN1, GRIN2B, GSK3A, GSK3B, GUCY1B1, GYS1, H2AX, H3C1, HCLS1, HDAC4, HDAC5, HDAC7, HDAC9, HELB, HIF1A, HNRNPK, HSP90AA1, HSPB1, HTT,
ICAM3, ID1, ID2, IGF2BP1, IKBKB, IKZF1, IRAK1BP1, IRS1, ISCU, ITGA3, ITGB1, ITGB3BP, ITGB4, KAT5, KCNB1, KDELR1, KIF2C, KLC2, KLF16, KMT2E, KPNA2, KRT6C, KRT8, KSR1, LASP1,
LATS1, LATS2, LCK, LIMK2, LMTK1, LRATD1, LRP4, LYN, M6PR, MAP2K1, MAP2K2, MAPK1, MAPK14, MAPK3, MAPK8, MAPKAPK2, MAPKAPK5, MAPT, MARCKS, MDM2, MDM4, MEFV, MFF, MIP, MKNK1,
MLXIPL, MTOR, MUC1, MYH9, MYL12B, MYOZ2, NBN, NCOA3, NCOR1, NEK9, NF2, NFAT5, NFATC1, NFATC4, NHERF1, NINL, NME3, NOS1, NOS3, NPAT, NPM1, NR1I2, NR3C1, NR5A1, NRIP1,
OAZ2, PA2G4, PAK1, PAM, PCGF1, PDC, PDE10A, PDE3B, PDE4B, PDPK1, PDX1, PEA15, PER1, PER2, PFKFB1, PGR, PHB2, PIK3C2A, PIKFYVE, PIMREG, PIN4, PLA2G4A, PLD1, PLK1, PLN,
PPARG, PPARGC1A, PPP1R12A, PPP1R1B, PPP1R2, PPP1R9B, PRC1, PRKAA1, PRKAA2, PRKAB1, PRKAR2A, PRKCB, PRKCD, PRKCE, PRKCQ, PRKD2, PSEN1, PSMA2, PTK2, PTK2B, PTPN11, PTPN5, PTPRA, PTPRE, PXN,
RAF1, RAPGEF1, RASA1, RASSF1, RB1, RBM4, REEP4, RELA, REM1, REM2, RFC1, RGS16, RHOA, RPA2, RPE65, RPH3A, RPS19, RPS6, RPS6KA1, RPS6KA4, RPS6KB1, RPS6KB2, RPTOR, RRAD, RUNX3,
SAMD4B, SH2B1, SHC1, SIAH2, SIK1, SLC6A3, SLC9A3, SMAD2, SNAI1, SNCA, SNCB, SNRNP70, SNTA1, SPHK1, SPRY2, SRC, SRSF5, SSB, SSH1, SSTR2, STAT1, STAT3, STK11, STK17B, STK3,
STK4, STMN3, STRADA, SYN1, TAB1, TAL1, TARDBP, TBC1D4, TH, THOC5, TJP1, TJP2, TNFRSF1A, TOP2A, TP53, TPGS1, TRPM7, TRPV4, TSC1, TSC2, UBE2J1, USP7, VAV1, VAV3, VAX2,
VRK1, WASL, YAP1, YY1, ZAP70, ZFP36
